Organism: Mus musculus
Source: Mouse Genome Informatics, Mammalian Phenotype annotations of single-gene genotypes

Genes whose perturbation gives this phenotype (8):
- Atp7a (ATPase, copper transporting, alpha polypeptide): Atp7a<Mo-blo>/Y PMID:937819
- Fbn1 (fibrillin 1): Fbn1<Tsk>/Fbn1<+> PMID:6562869
- Fut8 (fucosyltransferase 8): Fut8<tm1Nta>/Fut8<tm1Nta> PMID:16236725
- Kl (klotho): Kl<kl>/Kl<kl> PMID:10615062
- Mmp14 (matrix metallopeptidase 14 (membrane-inserted)): Mmp14<tm1Hbh>/Mmp14<tm1Hbh> PMID:15739229
- Rab38 (RAB38, member RAS oncogene family): Rab38<cht>/Rab38<cht> PMID:18832574
- Serpina1: Serpina1<em#Chmu>/Serpina1<em#Chmu> PMID:29453277
- Tlr4 (toll-like receptor 4): Tlr4<Lps-d>/Tlr4<Lps-d> PMID:17053835

Phenotype: dilated pulmonary alveolar duct
expansion or widening of the lumen of one or more of the respiratory conducting tubes distal to the respiratory bronchiole that lead to the alveolar sacs and the alveoli
Identifier: MP:0010908
Synonyms: alveolar duct dilation; dilated alveolar duct; dilated alveolar ducts; dilated pulmonary alveolar ducts; dilated respiratory alveolar duct; dilated respiratory alveolar ducts
Parent terms: is a abnormal pulmonary alveolar duct morphology
